Organism: Canis lupus familiaris
Source: Gene Ontology annotations
Aspect: molecular function
Evidence codes: IEA electronic annotation

Genes annotated directly (1):
- DHX9: enables, IEA

GO term: 3'-5' DNA/RNA helicase activity
Unwinding of a DNA/RNA duplex in the 3' to 5' direction, driven by ATP hydrolysis.
Identifier: GO:0033679
Synonyms: 3' to 5' DNA/RNA helicase activity; ATP-dependent 3' to 5' DNA/RNA helicase activity; ATP-dependent 3'-5' DNA/RNA helicase activity
Parent terms: is a DNA/RNA helicase activity
